GO term: isoprenoid biosynthetic process
Species: Aspergillus nidulans FGSC A4
Database: Gene Ontology annotations
Description: The chemical reactions and pathways resulting in the formation of an isoprenoid compound, isoprene (2-methylbuta-1,3-diene) or compounds containing or derived from linked isoprene (3-methyl-2-butenylene) residues.
Identifier: GO:0008299
Synonyms: isoprenoid anabolism; isoprenoid biosynthesis; isoprenoid formation; isoprenoid synthesis
Parent terms: is a isoprenoid metabolic process; is a lipid biosynthetic process
Child terms with annotated genes: isopentenyl diphosphate biosynthetic process (4); polyprenol biosynthetic process (1); terpenoid biosynthetic process (35)
Aspect: biological process
Evidence codes: IBA biological aspect of ancestor; IEA electronic annotation

Genes annotated directly: involved in, IBA; IEA (9):
ANIA_08143, ANIA_02407, ANIA_02611, ANIA_01593, ANIA_10340, ANIA_06810, ANIA_00654, ANIA_01592, hmg1

Genes annotated directly: involved in, IEA (5):
idi1 erg13 erg20 erg12 mvd1

Further genes annotated to more specific terms (33):
ANIA_01594, ANIA_01595, ANIA_01596, ANIA_01597, ANIA_01598, ANIA_03252, ANIA_05600, ANIA_08142, ANIA_08249, ANIA_09189, ANIA_09250, ANIA_09254, ANIA_09314, ANIA_11065, ANIA_11214, ANIA_11234, ausA, ausB, ausC, ausD, ausE, ausF, ausG, ausH, ausI,
ausK, ausL, ausM, ausN, ausR, ausS, ausX, erg8
